Gene list: WDR5
Species: Homo sapiens
Database: Harmonizome dataset Pathway Commons Protein-Protein Interactions
Description: WD repeat domain 5. This gene encodes a member of the WD repeat protein family. WD repeats are minimally conserved regions of approximately 40 amino acids typically bracketed by gly-his and trp-asp (GH-WD), which may facilitate formation of heterotrimeric or multiprotein complexes. Members of this family are involved in a variety of cellular processes, including cell cycle progression, signal transduction, apoptosis, and gene regulation. This protein contains 7 WD repeats. Alternatively spliced transcript variants encoding the same protein have been identified. [provided by RefSeq, Jul 2008] (NCBI Entrez Gene Database, 11091)
Link: http://www.ncbi.nlm.nih.gov/gene/11091
Set type: interacting protein
Association: protein-protein associations from low-throughput or high-throughput protein-protein interaction data
Measurement: association by data aggregation

Genes (1398):
AAK1 AAMP ABCE1 ABCF1 ABCF3 ACACA ACADM ACAT1 ACIN1 ACLY ACSL5 ACTA1 ACTA2 ACTB ACTBL2 ACTG1 ACTL6A ACTR1A ACTR1B ACTR2 ADAM22 ADH5 ADNP AFG2A AFG2B
AFG3L2 AGL AGO1 AGO2 AGO3 AHCYL1 AHCYL2 AHNAK AHSA1 AIFM1 AKAP8 ALB ALDH3A2 ALDH8A1 ALYREF AMMECR1L ANAPC1 ANAPC15 ANK2 ANKFY1 ANLN ANP32A ANP32B ANXA7 AP1B1
AP1G2 AP2M1 AP3B1 APBB1IP API5 APP AQR ARAP1 ARCN1 ARF4 ARF5 ARFGEF2 ARG1 ARHGEF1 ARHGEF2 ARID1A ARID4A ARID4B ARID5B ARK2N ARNT ASH2L ASXL1 ATAD3A ATG16L1
ATG3 ATG4B ATG7 ATM ATN1 ATP2A2 ATP5F1A ATP5F1B ATP5PO ATP6V1B2 ATP6V1G2 ATR ATRX AURKA AURKB AUTS2 AZGP1 BABAM1 BACC1 BARD1 BAZ1A BBX BCAS2 BCL11A BCL11B
BCL2L2-PABPN1 BCL7C BCLAF1 BCR BEND3 BLM BMI1 BMS1 BPTF BRD2 BRD8 BRIX1 BRMS1 BRMS1L BTAF1 BUB1 BUB1B BUB3 BYSL BZW1 BZW2 C18orf32 C1orf35 C1QBP C8orf33
CAD CALML5 CALR CALU CAMK2G CAND1 CANX CAPG CAPZA1 CAPZB CARM1 CCDC28A CCDC59 CCNB1 CCNB3 CCNG1 CCNL1 CCNL2 CCNT1 CCT2 CCT3 CCT4 CCT5 CCT6A CCT7
CCT8 CDC16 CDC23 CDC27 CDC5L CDC73 CDK1 CDK11A CDK11B CDK12 CDK2 CDK2AP1 CDK3 CDK9 CDKN2AIP CDSN CDYL CHCHD2 CHD1L CHD3 CHD4 CHD7 CHD8 CHEK1 CHERP
CHLSN CHTOP CIAO1 CKAP4 CKAP5 CKB CLIP4 CLP1 CLTC CLTCL1 CMAS CNOT1 CNOT8 CNP COIL COP1 COPA COPB1 COPB2 COPE COPG1 COPG2 COPS3 COPS5 COPS6
COQ8A COX6C CPNE3 CPSF1 CPSF2 CPSF3 CPSF4 CPSF6 CPSF7 CREBBP CRY1 CSE1L CSK CSNK1D CSNK1E CSNK2A1 CSNK2A2 CSNK2B CSTA CSTF3 CTBP1 CTNNA1 CTPS1 CTSA CTTN
CUL1 CUL2 CUL3 CUL4A CUL4B CXXC1 CYFIP1 CYFIP2 CYREN DAP3 DAZAP1 DCAF1 DCAF7 DCTN1 DCTN2 DDA1 DDB1 DDX1 DDX17 DDX19A DDX19B DDX21 DDX23 DDX24 DDX39A
DDX39B DDX3X DDX41 DDX42 DDX46 DDX47 DDX5 DDX50 DDX55 DEK DENND6B DEPDC7 DEXI DGAT2L7P DHX15 DHX16 DHX30 DHX36 DHX57 DHX8 DHX9 DIAPH1 DIAPH3 DIDO1 DIMT1
DIS3 DLST DMAP1 DNAJA1 DNAJC10 DNAJC13 DNAJC8 DNM1L DNM2 DNTTIP1 DOCK1 DOCK2 DOK1 DOK7 DPF2 DPM3 DPY30 DR1 DRAP1 DRG1 DSG1 DSG4 DSP DTL DUT
DUX3 DVL2 DYDC2 DYNC1H1 DYNC1I1 DYNC1LI1 DYNC1LI2 DYNLL1 E2F6 EBAG9 EBNA1BP2 EEF1A1 EEF1A2 EEF1B2 EEF1G EEF2 EEFSEC EFCAB14 EFTUD2 EHD1 EHD4 EHHADH EHMT2 EIF1AY EIF2AK2
EIF2S1 EIF2S2 EIF2S3 EIF3A EIF3B EIF3CL EIF3E EIF3F EIF3G EIF3H EIF3I EIF3J EIF3L EIF3M EIF4A1 EIF4A3 EIF4EBP3 EIF4G2 EIF5B ELAVL1 ELOB ELOF1 EMD EMSY ENAH
ENO1 ENO2 EPB41L4A EPPK1 EPRS1 EPS8L2 ERH ESD ESR1 ETF1 ETV6 EWSR1 EXOC1 EXOC2 EXOC3 EXOC4 EXOC5 EXOC7 EXOSC10 EXOSC2 EXOSC3 EXOSC6 FAF1 FAM110B FAM110C
FAM151B FAM199X FANCI FARP2 FARSA FARSB FASN FAU FBL FBRS FBRSL1 FEN1 FERMT1 FGF12 FHOD1 FIP1L1 FLG2 FNTA FOS FTO FTSJ3 FUBP1 FUS FYTTD1 G3BP1
G3BP2 GABARAP GABARAPL2 GAPDH GARIN6 GARS1 GATAD1 GATAD2A GATAD2B GCC1 GCN1 GEMIN4 GFAP GLIPR2 GM2A GMNN GNA14 GNL3 GPATCH2 GPC4 GPC6 GPI GRWD1 GSDME GSE1
GSPT1 GSTP1 GTF2I GTF3C1 GTF3C2 GTF3C3 GTF3C4 GTPBP1 GTPBP4 GUCY2F GULP1 H1-10 H1-2 H1-3 H1-4 H2AC19 H2AC4 H2AJ H2BC12 H2BC13 H2BC15 H2BC21 H2BC3 H3-4 H3C15
H3C2 H4C6 HACD3 HADHA HADHB HAGHL HBA2 HBS1L HCFC1 HCFC2 HDAC1 HDAC2 HDAC3 HDAC5 HDGF HDIP1 HDLBP HELLS HIP1R HIRA HIRIP3 HK1 HLTF HMG20A HMG20B
HMGB2 HMGN3 HMGXB4 HMMR HNRNPA0 HNRNPA1 HNRNPA2B1 HNRNPA3 HNRNPAB HNRNPC HNRNPD HNRNPDL HNRNPF HNRNPH1 HNRNPH2 HNRNPH3 HNRNPK HNRNPL HNRNPM HNRNPR HNRNPU HNRNPUL1 HRAS HSD17B10 HSP90AA1
HSP90AA2P HSP90AB1 HSP90B1 HSPA12A HSPA1B HSPA1L HSPA4 HSPA4L HSPA5 HSPA6 HSPA7 HSPA8 HSPA9 HSPB1 HSPD1 HSPE1 HSPH1 HTATSF1 HYCC2 HYOU1 IDH2 IFRD2 IGF2BP1 IGF2BP3 IGHA1
IGKC IK IKBKG IKZF1 IKZF2 ILF2 ILF3 ILK IMPDH2 ING1 ING2 INO80C INTS1 INTS10 INTS12 INTS13 INTS14 INTS15 INTS3 IPO5 IPO9 IPPK IQGAP1 IQGAP3 IRGQ
ITCH JUP KANSL1 KANSL2 KANSL3 KARS1 KAT14 KAT2A KAT2B KAT6A KAT8 KDM1A KDM1B KDM4B KDM4D KDM5A KDM6A KDM6B KEAP1 KHDRBS1 KHSRP KIF11 KIF21A KIF27 KIF2A
KIF2C KIF4A KIFBP KLF3 KLHDC3 KMT2A KMT2B KMT2C KMT2D KPNA1 KPNA2 KPNA3 KPNA4 KPNA6 KPNB1 KRT1 KRT10 KRT13 KRT14 KRT16 KRT2 KRT24 KRT3 KRT31 KRT33B
KRT35 KRT5 KRT6A KRT6B KRT6C KRT71 KRT75 KRT76 KRT77 KRT78 KRT80 KRT82 KRT85 KRT9 KTI12 KYAT3 LANCL1 LARP1 LAS1L LBR LDHA LDHAL6A LDHB LDLRAP1 LGALS3BP
LIMS1 LIN7A LMNA LRRC15 LRRC40 LRRC47 LRRC59 LRRK2 LRWD1 LUC7L2 LYAR MAD1L1 MAGED2 MAMDC2 MAP1B MAP2 MAP2K2 MAP2K3 MAP2K7 MAPKAPK3 MAPKAPK5 MARS1 MATR3 MAVS MAX
MBD2 MBD3 MBIP MCC MCCC2 MCM3 MCRS1 MDH2 MDN1 MED4 MEN1 METTL13 MGA MIDEAS MIER1 MIER2 MIER3 MIF MLH1 MLKL MLLT1 MMS19 MOGS MORF4L1 MORF4L2
MOV10 MOXD1 MPP2 MRE11 MRPL12 MRPL17 MRPS22 MRPS23 MRPS28 MRPS35 MRTO4 MSH2 MSH5 MSH6 MSL1 MSL2 MSL3 MTA1 MTA2 MTA3 MTHFD2 MTPN MVP MYB MYBBP1A
MYC MYH10 MYH9 MYL1 MYL12A MYL6 MYO15B MYO1B MYO1C MYO1D NACA NACC1 NAP1L1 NAP1L4 NASP NAT1 NBN NBR1 NCAPD2 NCAPG NCAPH NCBP1 NCBP3 NCLN NCOA6
NCOR1 NCOR2 NDC80 NDUFB4 NEDD4 NEDD8 NEK9 NELFB NELFCD NFIC NFKB1 NIBAN2 NIPBL NIPSNAP1 NIPSNAP2 NKAP NKAPD1 NLE1 NOC2L NOC3L NOL7 NOLC1 NOM1 NOMO2 NONO
NOP16 NOP2 NOPCHAP1 NPM1 NQO2 NR2C2 NR2F2 NR2F6 NR4A1 NRF1 NRP1 NSF NSUN5 NTPCR NUCLEOLIN NUDC NUDT1 NUDT21 NUF2 NUP107 NUP133 NUP153 NUP155 NUP160 NUP210
NUP37 NUP88 OBSL1 OGT OLA1 ORC2 ORC3 OTUD6B OXSR1 P4HB PABPC1 PABPC4 PABPN1 PACS1 PAFAH1B1 PAGR1 PAICS PAIP2 PAK1 PAK4 PARP1 PARP4 PARVA PARVB PASK
PAX7 PAXIP1 PBRM1 PCBP2 PCF11 PCGF3 PCGF5 PCGF6 PCLO PCMT1 PCNA PDAP1 PDCD6 PDCD6IP PDIA3 PDIA6 PDLIM7 PDXK PEBP1 PELP1 PER1 PFDN2 PFDN5 PFDN6 PFKM
PFKP PFN1 PFN2 PGAM5 PGGT1B PGM3 PHB1 PHB2 PHF12 PHF20 PHF20L1 PHF21A PHF8 PHGDH PICALM PIK3CA PIK3R4 PIN4 PIP4K2A PIP4K2B PIP4K2C PITX2 PKM PKN2 PKP1
PKP3 PLEC PLK1 PLOD1 PLOD3 PLRG1 PNN POGZ POLB POLD1 POLDIP2 POLDIP3 POLE POLR1C POLR2A POLR2C POLR2E POLR2G POLR2H POLRMT POU5F1 PPARG PPIA PPP1CA PPP1CB
PPP1CC PPP2R1A PPP2R1B PPP2R3B PPP3CB PPP6R3 PRDX1 PRDX2 PRDX3 PRDX4 PRDX6 PRKAG1 PRKCI PRKDC PRMT1 PRMT5 PRNP PRPF19 PRPF31 PRPF38B PRPF40A PRPF6 PRPF8 PRPH PRR15
PRRC2C PSIP1 PSMA3 PSMC1 PSMC2 PSMC3 PSMC4 PSMC5 PSMC6 PSMD1 PSMD11 PSMD12 PSMD13 PSMD2 PSMD3 PSMD4 PSMD5 PSMD6 PSPC1 PTBP1 PTCD3 PTGS2 PUF60 PUM2 PURA
PWP1 PWP2 PWWP2A PYCR1 PYGB PYGL PYGO2 QRICH2 RAB11FIP5 RABEPK RACGAP1 RACK1 RAD18 RAD21 RAD50 RAD51AP1 RAE1 RALY RANBP2 RANBP6 RANGAP1 RASAL2 RB1 RBBP4 RBBP5
RBBP7 RBM10 RBM14 RBM15 RBM17 RBM28 RBM34 RBM39 RBM4 RBM45 RBM4B RBMX RBMXL2 RCBTB1 RCC2 RCN2 RCOR1 RCOR2 RCOR3 RERE RFC1 RFC2 RFC3 RFC4 RFC5
RIF1 RING1 RIOK1 RNF111 RNF2 RO60 ROCK2 RPA1 RPL10 RPL10A RPL10L RPL11 RPL12 RPL13 RPL13A RPL14 RPL15 RPL17 RPL18 RPL18A RPL19 RPL21 RPL22 RPL23 RPL23A
RPL24 RPL27 RPL27A RPL28 RPL29 RPL3 RPL30 RPL31 RPL32 RPL34 RPL35 RPL35A RPL36 RPL39L RPL4 RPL5 RPL6 RPL7 RPL7A RPL8 RPLP0 RPLP1 RPLP2 RPS10 RPS11
RPS12 RPS13 RPS14 RPS15A RPS16 RPS17 RPS18 RPS19 RPS2 RPS20 RPS23 RPS24 RPS25 RPS27 RPS27L RPS28 RPS3 RPS3A RPS4X RPS4Y1 RPS5 RPS6 RPS6KA4 RPS6KB2 RPS7
RPS8 RPS9 RPSA RPTN RREB1 RRP1 RRP1B RSL1D1 RTCB RTRAF RUVBL1 RUVBL2 RYBP S100A8 S100A9 SACK1B SACK1D SACK1H SAMHD1 SAP130 SAP18 SAP30 SAP30BP SAP30L SART1
SART3 SATB2 SAV1 SCYL2 SDAD1 SDC2 SDHA SEC13 SEC16A SEC23A SEC23B SEC24C SEC31B SEH1L SENP3 SEPTIN7 SEPTIN9 SERBP1 SERPINB3 SERPINH1 SERTAD1 SET SETD1A SETD1B SETX
SF3A1 SF3A3 SF3B1 SF3B2 SF3B3 SF3B4 SFPQ SFXN1 SGF29 SHOC2 SHROOM3 SIN3A SIN3B SINHCAF SKIC3 SKIC8 SLAIN2 SLC25A1 SLC25A11 SLC25A22 SLC25A3 SLC25A4 SLC25A5 SLC25A6 SLFN5
SMAD6 SMAP1 SMARCA1 SMARCA2 SMARCA4 SMARCA5 SMARCAD1 SMARCB1 SMARCC1 SMARCC2 SMARCD1 SMARCE1 SMC1A SMC2 SMC3 SMC4 SMCHD1 SMN2 SMURF2 SND1 SNRNP200 SNRNP27 SNRNP40 SNRNP70 SNRPA
SNRPB SNRPB2 SNRPC SNRPD1 SNRPD2 SNRPD3 SNRPE SNRPF SNRPG SNUPN SNW1 SNX22 SNX24 SP1 SPACA9 SPANXN4 SPC24 SPRR4 SPTAN1 SPTBN1 SPTLC1 SQSTM1 SRP19 SRP54 SRP68
SRP72 SRPK1 SRPK2 SRRM1 SRRM2 SRSF1 SRSF10 SRSF11 SRSF2 SRSF3 SRSF4 SRSF5 SRSF6 SRSF7 SRSF9 SRY SSB SSBP1 SSR1 SSR4 SSRP1 STAG1 STAU1 STBD1 STIP1
STK3 STOX2 STRAP STRBP SUB1 SUDS3 SUGT1 SUMO2 SUMO4 SUPT16H SUPT4H1 SUPV3L1 SYMPK SYNCRIP TADA2A TADA3 TAF1 TAF12 TAF15 TAF4 TAF6 TAF7 TAF9 TAOK1 TARDBP
TBC1D22B TBC1D2B TBL1XR1 TCEAL1 TCOF1 TCP1 TERF1 TERF2 TERF2IP TET2 TET3 TEX10 TFG TGM1 TGM3 THOC1 THOC2 THOC6 THRAP3 TIA1 TIAL1 TICAM2 TLN1 TMA7 TMC1
TMED1 TMED10 TMED2 TMED7 TMED9 TMEM160 TMEM252 TMPO TNRC18 TNRC6B TOP1 TOR1AIP1 TOX4 TP53 TP53BP1 TRA2A TRAF3 TRAF6 TRAP1 TRERF1 TRIM11 TRIM21 TRIM28 TRIM44 TRIM45
TRIP12 TRIP13 TRMT61A TRUB1 TSG101 TSLIG3A TSR1 TSR2 TTBK2 TTK TTLL7 TUBA1A TUBA1C TUBA3E TUBA4A TUBB TUBB1 TUBB3 TUBB4B TUBG1 TUBGCP2 TUBGCP3 TUFM TUT4 TWF1
TWIST1 TXN U2AF1 U2AF2 U2SURP UBA5 UBA52 UBB UBC UBD UBE2M UBE2N UBE2O UBE2Q1 UBE2S UBE3C UBL4A UBR4 UBR5 UCHL5 UNC45A UNC80 UPF1 UPF2 USF1
USP1 USP11 USP34 USP39 USP48 USP7 USP9X USP9Y UTY VASP VBP1 VCY VIM VPS13B VPS33B VPS35 VPS4A VRK1 VSIG8 WAPL WASF1 WASF2 WBP2 WDR12 WDR18
WDR26 WDR33 WDR36 WDR53 WDR59 WDR5B WDR62 WDR77 WDR82 WIZ WWP1 WWP2 XPO6 XRCC5 XRCC6 XRN2 YAE1 YAF2 YBEY YBX1 YBX3 YEATS2 YME1L1 YTHDC2 YWHAE
YWHAZ YY1 ZBTB2 ZC3H18 ZC3HAV1 ZMYM2 ZMYM3 ZMYND8 ZNF217 ZNF239 ZNF326 ZNF335 ZNF462 ZNF512B ZNF516 ZNF521 ZNF592 ZNF609 ZNF638 ZNF687 ZNF827 ZRANB2 ZSWIM8
